# Reperfusion Injury

Organism: Homo sapiens
Source: miEAA, miRWalk Diseases mature

microRNAs (3):
- hsa-miR-320a-3p
- hsa-miR-21-5p
- hsa-miR-1-3p
